Organism: Mus musculus
Source: Gene Ontology annotations
Aspect: biological process
Evidence codes: IDA direct assay; IEA electronic annotation; IGI genetic interaction; IMP mutant phenotype; ISO sequence orthology; ISS sequence or structural similarity

Genes annotated directly (23):
- Foxg1 (forkhead box G1): acts upstream of or within, IMP PMID:16680166
- Lep (leptin): acts upstream of or within, IMP (results in development of spinal cord) PMID:10592285
- Nova2 (NOVA alternative splicing regulator 2): involved in, IMP PMID:27223325
- D130043K22Rik (RIKEN cDNA D130043K22 gene): acts upstream of or within, IMP PMID:35419947
- Fgfr1 (fibroblast growth factor receptor 1): involved in, ISO
- Lmx1b (LIM homeobox transcription factor 1 beta): acts upstream of or within, IMP (results in development of brainstem nucleus) PMID:17151281
- Gata2 (GATA binding protein 2): acts upstream of or within, IMP (results in development of future spinal cord) PMID:10357893; IMP (results in development of rhombomere 2) PMID:10357893; IMP (results in development of rhombomere 4) PMID:10357893; IMP (results in development of rhombomere 5) PMID:10357893; 3 more
- Atp7a (ATPase, copper transporting, alpha polypeptide): acts upstream of or within, IMP PMID:8174230
- Neurog2 (neurogenin 2): acts upstream of or within, IGI with Ascl1 PMID:16410412; IMP (results in development of midbrain) PMID:16410412
- Pals1 (protein associated with LIN7 1, MAGUK family member): involved in, IMP PMID:20399730
- Btg2 (BTG anti-proliferation factor 2): acts upstream of or within, IMP (results in development of dentate gyrus granule cell layer) PMID:20020054
- Cdk5 (cyclin dependent kinase 5): acts upstream of or within, IMP PMID:8855328
- Ttc36 (tetratricopeptide repeat domain 36): acts upstream of or within, IMP (occurs in hippocampus) PMID:31537781
- Gba2 (glucosidase beta 2): involved in, ISS; IEA; ISO
- Agtpbp1 (ATP/GTP binding protein 1): acts upstream of or within, IGI with Agbl4 (occurs in pyramidal neuron; occurs in cerebral cortex) PMID:30420556
- Lingo1 (leucine rich repeat and Ig domain containing 1): acts upstream of or within, IDA (results in development of midbrain) PMID:17726113; IMP (results in development of midbrain) PMID:17726113
- Ntrk2 (neurotrophic tyrosine kinase, receptor, type 2): involved in, IMP PMID:8402890
- Hprt1 (hypoxanthine phosphoribosyltransferase 1): acts upstream of or within, IMP (results in development of caudate-putamen) PMID:9886073
- Taok1 (TAO kinase 1): involved in, IMP PMID:33565190; IEA; ISO
- Brinp1 (bone morphogenic protein/retinoic acid inducible neural specific 1): involved in, IDA PMID:20025061
- Fgf8 (fibroblast growth factor 8): involved in, ISO; IEA
- Ascl1 (achaete-scute family bHLH transcription factor 1): acts upstream of or within, IGI with Neurog2 PMID:15169849; IMP PMID:16469766
- Agbl4 (ATP/GTP binding protein-like 4): acts upstream of or within, IGI with Agbl4 (occurs in cerebral cortex) PMID:30420556

Genes annotated directly: involved in, IEA (8):
- Dclk1 (doublecortin-like kinase 1)
- Dclk2 (doublecortin-like kinase 2)
- Gabrb1 (gamma-aminobutyric acid type A receptor subunit beta 1)
- Map2 (microtubule-associated protein 2)
- Npy (neuropeptide Y)
- Plxna1 (plexin A1)
- Plxna3 (plexin A3)
- Plxna4 (plexin A4)

Further genes annotated to more specific terms (82):
Atf5, Rac1, Sox1, B4galt6, Fbxo45, Sema3a, Nfib, Pten, Ephb1, Gli2, Mycbp2, Drd2, Robo1, Lhx8, Lhx6, Slit2, Zeb2, B4galt5, Tfap2a, Sall3, L1cam, Adat2, Arx, Scyl2, Nhlh2,
Ephb2, Ephb3, Ndel1, Ogdh, Dcc, Wdr47, Wnt5a, Crkl, Rapgef2, Chrnb2, Nr2e1, Gnaq, Samd4b, Slc4a10, Cntn2, Draxin, Grcc10, Fezf2, Bhlhe22, Robo2, Spast, Ndnf, Prkca, Arhgef28, Phox2b,
Fgfr2, Rac3, Uqcrq, Cdh11, Nrp2, Nr4a2, Disc1, Crk, Kifbp, Ptk2, Prdm8, Pafah1b1, Szt2, Adat3, Adarb1, Nanos1, Epha4, Zmiz1, Nrp1, Scn1b, Atg7, Spg11, Dcx, Drd1, Nin,
Gbx2, Tsku, Tctn1, Arhgap35, Sptbn4, Ubb, Sema3e

GO term: central nervous system neuron development
The process whose specific outcome is the progression of a neuron whose cell body is located in the central nervous system, from initial commitment of the cell to a neuronal fate, to the fully functional differentiated neuron.
Identifier: GO:0021954
Parent terms: is a neuron development; part of central nervous system neuron differentiation
Child terms with annotated genes: forebrain neuron development (38); olfactory bulb interneuron development (9); central nervous system neuron axonogenesis (44); cerebellar neuron development (5)
